Organism: Danio rerio
Source: Gene Ontology annotations
Aspect: biological process
Evidence codes: IGI genetic interaction; IMP mutant phenotype

Genes annotated directly (2):
- foxh1 (forkhead box H1): acts upstream of or within, IMP PMID:21637786
- foxa2 (forkhead box A2): acts upstream of or within, IGI with ZFIN:ZDB-MRPHLNO-050228-2, ZFIN:ZDB-MRPHLNO-060321-4, ZFIN:ZDB-MRPHLNO-110304-2 PMID:21172337; IGI with ZFIN:ZDB-MRPHLNO-050228-2, ZFIN:ZDB-MRPHLNO-060321-4, ZFIN:ZDB-MRPHLNO-110304-2, ZFIN:ZDB-MRPHLNO-110304-3 PMID:21172337; IGI with ZFIN:ZDB-MRPHLNO-050228-2, ZFIN:ZDB-MRPHLNO-060321-4, ZFIN:ZDB-MRPHLNO-110304-2, ZFIN:ZDB-MRPHLNO-110304-4 PMID:21172337

Further genes annotated to more specific terms (1):
- cdh2 (cadherin 2, type 1, N-cadherin (neuronal))

GO term: axial mesoderm morphogenesis
The process in which the anatomical structures of the axial mesoderm are generated and organized.
Identifier: GO:0048319
Parent terms: is a mesoderm morphogenesis; part of axial mesoderm development
Child terms with annotated genes: axial mesoderm formation (1); axial mesoderm structural organization (1)
